# MTERF1 (mitochondrial transcription termination factor 1)

Organism: Homo sapiens
Source: ChEA3 tissue library, heart
Content: genes co-expressed with the factor in samples of this tissue

Co-expressed genes (300):
WDR89, CREB1, ALG10, NOL10, DET1, KIF27, USP3, ZNF701, ERCC8, CDC14A, CCDC148, PARG, ZNF322, PRR4, OBI1, ZNF718, IFT38, DYNAP, LRRC37BP1, RP11-646I6.3, CSNK1G1, ZBTB35, SENP8, ZNF845, SUZ12P1,
SMIM8, ZNF778, SUGT1, ZNF154, NFATC3, ZNF518A, MED6, SETMAR, SHQ1, HSPA14, RCAN3, HAUS2, BMS1, ROCK1, HLA-L, NBPF1, CASP8AP2, PARGP1, ZKSCAN7, DCP1A, PRIM2, CIBAR1, BRI3BP, WRN, POLR1HASP,
CERS6, TLCD4-RWDD3, CHMP1B2P, LINC00680, VDAC1P8, ZNF19, ANKEF1, PRPF18, ZRANB1, ACVR2A, SYT16, LRRC37B, DTWD1, ZC3H12B, TAOK1, STXBP4, TCTN2, MCPH1, ANKRD18EP, CTD-2116N17.1, GTF2IP7, SLC35F4, XX-CR54.1, SMAD1, THUMPD3,
RBM4B, IFT70B, C1QTNF3-AMACR, RP5-1021I20.4, ZNF433, IQCH, ELOA, SLC30A5, RP11-113D6.10, DNAAF4, BPHL, TPTE2P2, OSGEPL1, RP11-815J4.6, LRRC8B, EIF4ENIF1, C21orf91, ZNF550, EDRF1, CC2D2B, ZNF816, ZFAT, SAXO2, ZNF286B, MOSMO,
SLC71A3P, IFT70A, SNX18P3, RP1-274L7.4, CFAP44, MRPS31P5, NBPF12, CECR7, BBS12, TMEM260, SIAH1, NKAPP1, EXO5, FAM135B, ATP6AP1L, GUSBP1, BMS1P4, TAC4, ZNF337, KCNJ13, ZNF267, ZC3H10, FAR2, DGCR5, SHISAL2A,
CCDC150P1, RCL1, SLC25A51, BMS1P17, NBPF3, CENPN, ZNF137P, MYB, FAM149B1, EAF1, RP11-1277A3.2, FAM91A1, BMS1P2, LL22NC03-80A10.6, JRK, RP11-345P4.6, UBXN8, RAB40A, FAM186A, RP11-507M3.1, DONSON, LASP1NB, ZNF761, TRAF3IP3, AC092835.2,
MRPS31P4, ZNF23, SPATA17, AC002429.5, SCAMP1, HMGN2P46, CLUHP3, ANKRD20A3P, CTD-2331H12.8, CHRNA5, FUT4, SMG1P6, RP11-295P9.13, ZNF876P, AC007040.11, INSL6, RP1-283E3.4, HAPSTR1, GANC, OAZ3, CFAP92, ST7, ERVK3-1, ZNF140, FBXO25,
KLRA1P, SCN1A, PDXDC1, NSUN3, ZSCAN32, DISC1, ZNF256, AP4B1, EFCAB3, ZNF529, RP11-177B4.1, AC006116.20, TIRAP, RP11-504P24.3, FLVCR2, TPTEP1, GPN1, RBFA, RP11-27I1.4, RP11-226E21.4, HSD3BP5, STX17, CTTNBP2NL, RP11-467J12.4, ZNF512,
YTHDF3, ZNF273, LRRC37A17P, AC156455.2, ARHGEF38, TPTE2P6, DNAI4, PDPR, RP11-611O2.3, PDPK1, SLITRK5, SLC24A4, SUGT1P3, ATP6V0D2, IQANK1, SPECC1L-ADORA2A, ZNF57, OR2A9P, BMS1P1, CCDC200, RP11-303G3.6, CSNK2A1, RAB11FIP2, FCRL3, NUDT3,
RP11-206L10.8, BCLAF3, ZNF22, ANKRD20A5P, ZNF549, RPL23AP2, CATSPERB, RP11-497H16.7, CYP4F11, MMAA, LRRC74BNL, CA5B, RP11-1023L17.1, SDHAP1, GUSBP2, ZNF883, POLR1E, RP11-834C11.7, CAPS2, RP11-453E17.3, KDM4D, RP11-15H20.8, TTC5, OR2C3, CPN2,
LRRC37A15P, KCTD14, GNRHR, FAM231D, UBE2Q2P2, AMZ1, SSPN, PDXDC2P, SRARP, RP11-848P1.9, GTF2IP12, KRTAP5-11, OVOS2P, AC093642.5, Z97634.3, RSRC1, GUCY2C, FABP7, CDYL2, HSD17B2, MNAT1, TAS2R12P, RHEX, ZCCHC18, GHRL,
C12orf60, FXYD2, KIF28P, INTS12, STRIP1, PIGBOS1, BMS1P7, UBE2Q2P1, NAALADL2, PDPK2P, RPL23AP53, ANKRD18CP, RRN3P1, KIZ, ANOS2P, RP11-308D16.2, CD99P1, RSU1P3, ALG1L2, PAX9, PTPRVP, ACMSD, CYP4A11, MTRF1L, TPH1
